Organism: Homo sapiens
Source: Enrichr library lncHUB lncRNA Co-Expression
Set type: genes whose expression correlates most with the named gene across public RNA-seq samples
Resource: https://amp.pharm.mssm.edu/lnchub/

Genes (100):
TERF2IP ZNF419 USP11 CGRRF1 ZNF177 LDOC1 NDFIP1 BEX4 ZIK1 TSPYL4 MAGEH1 WBP1 PCDHA7 CIRBP SERINC4 GPRASP2 SNRPN ZNF583 PCDHA8 PHF1 ZNF772 TCEA2 FAM218A CFAP36 NAP1L2
ZNF582 ZNF471 COA5 BEX2 DMRTC1B VAMP2 EPM2AIP1 TLCD5 RAB39B GABARAPL2 RNF180 ZNF610 ZNF229 MAP6 ZNF880 ZNF667 GARNL3 ZNF418 ZNF502 ZNF10 ZNF835 ZSCAN1 ICA1L ZNF559-ZNF177 ZNF470
ZNF404 ZFP28 LRRC49 ZER1 TXNDC15 ZNF135 ZNF821 CRTC1 ZDHHC15 ZNF599 BEX3 EID2B MOAP1 RRAGB PNMA1 GABARAP ZFP2 TMEM8B TIGD7 ZNF415 ZSCAN18 RTL5 NAP1L5 CHST10 ZNF677
TBC1D17 HDHD2 MORN4 SMARCD3 EID1 RWDD2A ZNF132 ZNF285 BRD3OS NISCH FAM219B ACYP2 P4HTM PPP5D1P RIC3 ATP6V0E2 ZNF568 MAPK8IP1 ZNF454 GRIK5 APH1B SEC22C ZBED11 ZNF540 SNURF

Gene list: ZNF667-AS1
